Phenotype: pericardium (part 2 of 3)
Species: Danio rerio
Database: ZFIN single-gene phenotypes, by affected structure or process
Description: Serous membrane that surrounds the heart.
Identifier: ZFA:0000054
Synonyms: pericardial sac
Parent terms: is a serous membrane; part of pericardial region
Aspect: zebrafish anatomy

Genes whose perturbation gives this phenotype, continued:
- sars1 (seryl-tRNA synthetase 1): (edematous) sars1<ko095/ko095> ZDB-PUB-090511-24; (edematous) pku6Tg + MO1-sars1 ZDB-PUB-180820-10; (edematous) pku6Tg + MO4-sars1 ZDB-PUB-180820-10
- znf703: (edematous) WT + MO1-znf703 ZDB-PUB-150904-15; (edematous) WT + CRISPR1-znf703 ZDB-PUB-150904-15
- adora2aa: (edematous) WT + MO1-adora2aa ZDB-PUB-130131-22
- gata6: (edematous) WT + MO2-gata6 ZDB-PUB-091023-21; (edematous) gata6<wcm7/wcm7> ZDB-PUB-200626-2
- psd2: (edematous) WT + MO1-psd2 ZDB-PUB-151109-1
- arl6ip1 (ARL6 interacting reticulophagy regulator 1): (edematous) AB + MO1-arl6ip1 ZDB-PUB-120326-14; (edematous) AB + MO2-arl6ip1 ZDB-PUB-090105-14; (edematous) AB + MO1-arl6ip1 ZDB-PUB-090105-14; 1 more
- aldh1a2: (edematous) aldh1a2<um22/um22> ZDB-PUB-091221-16; (edematous) aldh1a2<i26/i26> ZDB-PUB-110719-34; (edematous) aldh1a2<i26/+>; aldh1a2<nz15/+> (TU) ZDB-PUB-110719-34; 3 more
- plekha7a: (edematous) AB + MO1-plekha7a ZDB-PUB-110609-40; (edematous) AB + MO2-plekha7a ZDB-PUB-110609-40
- lpar1: (edematous) AB + MO1-lpar1 ZDB-PUB-080714-11
- cul4a: (edematous) TU + MO3-cul4a ZDB-PUB-141003-3; (edematous) TU + MO2-cul4a ZDB-PUB-141003-3
- mef2ca: (edematous) WT + MO5-mef2ca ZDB-PUB-090217-21
- leo1: (edematous) AB + MO1-leo1 ZDB-PUB-120702-4; (edematous) leo1<knu6/knu6>; vu12Tg ZDB-PUB-120702-4
- dre-mir-21-2: (edematous) TL + MO1-dre-mir-21-2 ZDB-PUB-130422-1
- nfat5a: (edematous) WT + MO1-nfat5a ZDB-PUB-160703-1
- lin9: (edematous) AB/TU + MO1-lin9 ZDB-PUB-090318-10; (edematous) AB/TU + MO2-lin9 ZDB-PUB-090318-10
- rps12: (edematous) rps12<hi1227Tg/hi1227Tg> ZDB-PUB-040708-1
- usp7: (edematous) AB + MO1-usp7 ZDB-PUB-100105-30
- kif11: (edematous) kif11<hi486Tg/hi486Tg> ZDB-PUB-040708-1; (edematous) s843Tg + MO1-kif11 ZDB-PUB-140210-15
- cdh17: (edematous) WT + MO1-cdh17 ZDB-PUB-020618-7
- rbfox1l: (edematous) WT + MO3-rbfox1l ZDB-PUB-151201-1
- klf5a: (edematous) TL + MO2-klf5a ZDB-PUB-120529-11; (edematous) TL + MO3-klf5a ZDB-PUB-120529-11
- thraa: (edematous) AB + MO4-thraa ZDB-PUB-160124-1
- mybpc2b: (edematous) TU + MO2-mybpc2b ZDB-PUB-160330-7
- col6a1: (edematous) AB + MO1-col6a1 ZDB-PUB-100330-28
- usp20: (edematous) WT + MO1-usp20 ZDB-PUB-100105-30
- yod1: (edematous) AB + MO1-yod1 ZDB-PUB-100105-30
- kirrel2: (edematous) WT + MO3-kirrel3l ZDB-PUB-100322-2; (edematous) WT + MO4-kirrel3l ZDB-PUB-111122-36; (edematous) WT + MO1-kirrel3l ZDB-PUB-111122-36
- znf148: (edematous) WT + MO1-znf148 ZDB-PUB-060825-6; (edematous) WT + MO2-znf148 ZDB-PUB-060825-6
- myh6: (edematous) myh6<s812/s812> ZDB-PUB-140808-4; (edematous) AB + MO2-myh6 ZDB-PUB-140808-4
- dre-mir-143-1: (edematous) WT + MO1-dre-mir-143-1 ZDB-PUB-101011-3
- unm_tw4: (edematous) unm_tw4<tw4/tw4> ZDB-PUB-970210-29
- ocrl: (edematous) AB/TL + MO3-ocrl ZDB-PUB-120111-34; (edematous) WT + MO2-ocrl ZDB-PUB-120612-1
- desma: (edematous) WT + MO2-desma ZDB-PUB-150414-8; (edematous) WT + MO1-desma ZDB-PUB-091023-12
- ptpn22: (edematous) f1Tg + MO2-ptpn22 ZDB-PUB-221228-3
- acp1: (edematous) WT + MO1-acp1 ZDB-PUB-161207-4
- nkap: (edematous) nkap<hi1477Tg/hi1477Tg> ZDB-PUB-040708-1
- asb2b: (edematous) asb2b<bns33/bns33> ZDB-PUB-170218-5
- cnnm2a: (distended) TL + MO1-cnnm2a ZDB-PUB-140513-217
- faslg: (edematous) AB + MO1-faslg ZDB-PUB-140730-3
- hbegfb: (edematous) WT + MO1-hbegfb ZDB-PUB-081218-7
- kcnh6a: (edematous) kcnh6a<s213/s213> ZDB-PUB-070711-4; (edematous) kcnh6a<s290/s290> ZDB-PUB-070711-4; (edematous) kcnh6a<m230/m230> ZDB-PUB-080309-4
- nphs1: (edematous) WT + MO3-nphs1 ZDB-PUB-190604-6; (edematous) la2Tg + MO1-nphs1 ZDB-PUB-170802-16; (edematous) WT + MO2-nphs1 ZDB-PUB-140213-9
- dll4: (edematous) y1Tg + MO3-dll4 ZDB-PUB-090511-24
- dnmt1: (edematous) WT + MO4-dnmt1 ZDB-PUB-061222-14
- dock4a: (edematous) WT + MO1-dock4a ZDB-PUB-170214-78; (edematous) WT + MO2-dock4a ZDB-PUB-170214-78
- fars2: (edematous) AB + MO1-fars2 ZDB-PUB-240216-2; (edematous) AB + MO2-fars2 ZDB-PUB-240216-2
- prpf3: (edematous) prpf3<hi2791Tg/hi2791Tg> ZDB-PUB-040708-1
- hoxa13a: (edematous) WT + MO1-hoxa13a ZDB-PUB-090227-5
- tmem260: (edematous) WT + MO2-tmem260 ZDB-PUB-170321-3; (edematous) WT + CRISPR2-tmem260 + CRISPR3-tmem260 ZDB-PUB-170321-3; (edematous) WT + MO1-tmem260 ZDB-PUB-170321-3
- sdc2: (edematous) AB + MO5-sdc2 ZDB-PUB-090828-15; (edematous) AB + MO4-sdc2 ZDB-PUB-090828-15
- agrn (agrin): (edematous) WT + MO1-agrn ZDB-PUB-061205-2
- cldn5a: (edematous) WT + MO1-cldn5a ZDB-PUB-090429-8
- llgl2: (edematous) llgl2<to6/to6> ZDB-PUB-190425-8
- tmem234 (transmembrane protein 234): (edematous) ki1Tg + MO2-tmem234 ZDB-PUB-150918-11; (edematous) ki1Tg + MO1-tmem234 + MO4-tp53 ZDB-PUB-150918-11; (edematous) ki1Tg + MO1-tmem234 ZDB-PUB-150918-11
- fermt2: (edematous) lri500Tg + MO3-fermt2 ZDB-PUB-190131-8; (edematous) WT + MO1-fermt2 ZDB-PUB-080124-8; (edematous) WT + MO2-fermt2 ZDB-PUB-080124-8
- tmem216: (edematous) AB + MO1-tmem216 ZDB-PUB-200522-20
- cetn4: (edematous) WT + MO3-cetn4 ZDB-PUB-111207-3; (edematous) WT + MO4-cetn4 ZDB-PUB-111207-3
- lsm7: (edematous) WT + CRISPR1-lsm7 ZDB-PUB-220121-6
- p4htmb: (edematous) WT + MO2-p4htmb ZDB-PUB-101027-9; (edematous) WT + MO3-p4htmb ZDB-PUB-101027-9; (edematous) WT + MO1-p4htmb ZDB-PUB-101027-9
- fbxo5: (edematous) fbxo5<tiy121/tiy121> ZDB-PUB-080519-5
- colec12: (edematous) WT + MO2-colec12 ZDB-PUB-111027-18
- emp2: (edematous) WT + MO1-emp2 ZDB-PUB-090429-8
- racgap1: (edematous) twu34Tg + CRISRP1-racgap1 ZDB-PUB-200506-13
- mib1: (edematous) mib1<ta52b/ta52b> ZDB-PUB-150725-7; (distended) mib1<ta52b/ta52b>; twu34Tg ZDB-PUB-130124-17; (edematous) mib1<hi904Tg/hi904Tg> ZDB-PUB-040708-1
- rpl12: (edematous) rpl12<hi3076Tg/hi3076Tg> ZDB-PUB-040708-1
- dtymk: (edematous) dtymk<zf3834/zf3834> (AB) ZDB-PUB-211221-7
- clasp1b: (edematous) clasp1b<hi2820Tg/hi2820Tg> ZDB-PUB-040708-1
- mios: (edematous) TL + MO3-mios ZDB-PUB-210112-2; (edematous) TL + MO2-mios ZDB-PUB-210112-2; (edematous) TL + MO1-mios ZDB-PUB-210112-2
- loxa: (edematous) WT + MO2-loxa ZDB-PUB-080512-9
- nkx2-3: (edematous) nkx2.3<bj2/bj2> (TU) ZDB-PUB-231201-6
- scfd1 (sec1 family domain containing 1): (edematous) scfd1<vcc43/vcc43> ZDB-PUB-231028-53; (edematous) scfd1<vcc44/vcc44> ZDB-PUB-231028-53; (edematous) WT + MO1-scfd1 ZDB-PUB-231028-53
- atg7: (edematous) AB + MO2-atg7 ZDB-PUB-140321-6; (edematous) AB + MO1-atg7 ZDB-PUB-140321-6
- nme3: (edematous) WT + MO1-nme3 ZDB-PUB-161209-4
- capn1a: (edematous) AB/TU + MO1-capn1a ZDB-PUB-160507-4
- slc25a24l: (edematous) slc25a24l<hi4063bTg/hi4063bTg> ZDB-PUB-040708-1
- pdcd10a: (edematous) WT + MO2-pdcd10a ZDB-PUB-090417-14; (edematous) WT + MO3-pdcd10a ZDB-PUB-090417-14
- adora2ab (adenosine A2a receptor b): (edematous) WT + MO1-adora2ab ZDB-PUB-180113-17
- sos2: (edematous) WT + MO1-sos2 ZDB-PUB-161207-4
- cdkl1: (edematous) AB + MO1-cdkl1 ZDB-PUB-110713-71
- foxj1b: (dilated) TU + MO1-foxj1b ZDB-PUB-090319-5
- hps3: (edematous) WT + MO2-hps3 ZDB-PUB-191130-2; (edematous) WT + MO1-hps3 ZDB-PUB-191130-2
- vars1 (valyl-tRNA synthetase 1): (edematous) vars1<lv101/lv101> ZDB-PUB-190214-3; (edematous) vars1<hi558Tg/hi558Tg> ZDB-PUB-190214-3; (edematous) vars1<hi558Tg/hi558Tg> ZDB-PUB-040708-1
- birc5a: (edematous) WT + MO1-birc5a ZDB-PUB-090330-14
- nup37: (edematous) twu26Tg + MO1-nup37 ZDB-PUB-170615-9; (edematous) twu26Tg + MO2-nup37 ZDB-PUB-170615-9; (edematous) WT + MO2-nup37 ZDB-PUB-170615-9; 1 more
- kcnj8: (edematous) kcnj8<hu11872/hu11872> ZDB-PUB-181026-16; (edematous) kcnj8<hu11872/+> ZDB-PUB-181026-16
- gpatch3: (edematous) TU + MO1-gpatch3 ZDB-PUB-170412-5
- ndrg4: (edematous) WT + MO2-ndrg4 ZDB-PUB-080415-16; (edematous) WT + CRISPR1-ndrg4 ZDB-PUB-161203-13
- tbck: (edematous) f1Tg + MO2-tbck ZDB-PUB-221228-3
- rasgrp4: (edematous) AB + MO1-rasgrp4 ZDB-PUB-121206-7; (edematous) AB + MO2-rasgrp4 ZDB-PUB-121206-7
- ift172: (edematous) li1Tg + MO3-ift172 ZDB-PUB-190317-1
- nsd2: (increased size) nsd2<zf2078/zf2078> ZDB-PUB-170628-1; (increased size) nsd2<zf2077/zf2077> ZDB-PUB-170628-1
- ddx3xb: (edematous) WT + MO1-ddx3xb ZDB-PUB-151109-1
- jag1a: (edematous) AB + MO6-jag1a ZDB-PUB-230601-32; (edematous) AB + MO7-jag1a ZDB-PUB-230601-32
- kif3b: (edematous) AB/TU + MO2-kif3b ZDB-PUB-090424-25; (edematous) AB/TU + MO1-kif3b ZDB-PUB-090424-25
- reep5: (edematous) WT + MO1-reep5 ZDB-PUB-200222-3
- got2a (glutamic-oxaloacetic transaminase 2a, mitochondrial): (edematous) WT + MO1-got2a ZDB-PUB-190820-6
- mylk3: (edematous) WT + MO1-mylk3 ZDB-PUB-070924-8
- eng (endoglin): (edematous) eng<ump11/ump11>; ko05Tg; la116Tg (AB) ZDB-PUB-230602-39
- tollip: (edematous) AB + MO2-tollip ZDB-PUB-150626-1; (edematous) AB + MO3-tollip ZDB-PUB-150626-1; (edematous) AB + MO1-tollip ZDB-PUB-150626-1
- tjp3: (edematous) AB + MO1-tjp3 ZDB-PUB-080228-10; (edematous) AB + MO2-tjp3 ZDB-PUB-080228-10
- oma1 (OMA1 zinc metallopeptidase): (edematous) AB + MO1-oma1 ZDB-PUB-150916-18
- flncb: (edematous) f1Tg + MO2-flncb + MO4-tp53 ZDB-PUB-161224-6; (edematous) WT + MO2-flncb + MO4-tp53 ZDB-PUB-161224-6
- snx10a: (edematous) WT + MO2-snx10a ZDB-PUB-110817-6
- unm_au19: (edematous) unm_au19<au19/au19> ZDB-PUB-121130-16
- stra6: (edematous) AB/TL + MO3-stra6 ZDB-PUB-080309-28; (edematous) AB/TL + MO2-stra6 ZDB-PUB-080309-28; (edematous) AB/TL + MO1-stra6 ZDB-PUB-080309-28
- apex1: (edematous) WT + MO1-apex1 + MO2-apex1 + MO3-apex1 ZDB-PUB-060921-7
- esf1: (edematous) esf1<ouc3/ouc3> (TU) ZDB-PUB-180804-5; (edematous) esf1<ouc4/ouc4> (TU) ZDB-PUB-180804-5; (edematous) esf1<ouc5/ouc5> (TU) ZDB-PUB-180804-5
- klhl41a: (edematous) WT + MO2-klhl41a ZDB-PUB-140108-11
- nop58: (edematous) nop58<hi3118Tg/hi3118Tg> ZDB-PUB-040708-1
- vclb: (edematous) vclb<gd4Gt/gd4Gt> ZDB-PUB-160901-2
- nr2f1a (nuclear receptor subfamily 2, group F, member 1a): (edematous) sd2Tg; y1Tg + MO3-nr2f1a ZDB-PUB-140827-3; (edematous) nr2f1a<el512/el512> ZDB-PUB-171122-3; (edematous) WT + MO2-nr2f1a ZDB-PUB-140827-3; 1 more
- wt1a: (edematous) AB/TU + MO3-wt1a ZDB-PUB-070806-12; (edematous) AB/TU + MO2-wt1a ZDB-PUB-070806-12; (edematous) WT + MO4-wt1a ZDB-PUB-080218-16; 2 more
- wars2: (edematous) WT + MO1-wars2 ZDB-PUB-160709-8
- tdp2b: (edematous) WT + MO3-tdp2b ZDB-PUB-071129-9; (edematous) WT + MO1-tdp2b + MO2-tdp2b ZDB-PUB-071129-9
- bag3: (edematous) WT + MO2-bag3 ZDB-PUB-150414-8; (edematous) AB/TU + MO1-bag3 ZDB-PUB-110316-36; (edematous) AB/TU + MO2-bag3 ZDB-PUB-110316-36
- foxc1a: (edematous) foxc1a<el543/el543> ZDB-PUB-180520-1; (decreased thickness) foxc1a<nju19/nju19> ZDB-PUB-171123-5; (edematous) foxc1a<nju19/nju19> ZDB-PUB-171123-5; 2 more
- wars1: (edematous) NHGRI-1 + CRISPR1-wars1 + CRISPR2-wars1 + CRISPR3-wars1 + CRISPR4-wars1 ZDB-PUB-220712-12
- nf1b: (edematous) WT + MO1-nf1b ZDB-PUB-091215-48
- pdha1a: (edematous) TU + MO1-pdha1a ZDB-PUB-170412-6
- dhcr7: (edematous) AB/TL + MO1-dhcr7 ZDB-PUB-201021-15
- usp12b: (edematous) AB + MO1-usp12b ZDB-PUB-100105-30
- ccm2: (edematous) WT + MO2-ccm2 ZDB-PUB-070726-6; (edematous) ccm2<hi296aTg/hi296aTg> ZDB-PUB-040708-1; (edematous) ccm2<hi296aTg/hi296aTg> ZDB-PUB-080515-7; 1 more
- dre-mir-129-2: (edematous) WT + MO2-dre-mir-129-2 ZDB-PUB-120612-8; (edematous) WT + MO1-dre-mir-129-2 ZDB-PUB-120612-8
- pdlim7: (edematous) WT + MO4-pdlim7 ZDB-PUB-091120-30; (edematous) WT + MO3-pdlim7 ZDB-PUB-091120-30
- chd7: (edematous) chd7<sr5/sr5> ZDB-PUB-221227-3; (edematous) AB + MO1-chd7 ZDB-PUB-120301-9; (edematous) chd7<ck004a/ck004a> ZDB-PUB-180122-2; 11 more
- hsp90aa1.1: (edematous) WT + MO4-hsp90aa1.1 ZDB-PUB-080209-1
- ctr9: (edematous) AB + CRISPR1-ctr9 + CRISPR2-ctr9 + CRISPR3-ctr9 ZDB-PUB-220622-40; (edematous) ctr9<la961/la961> (AB) ZDB-PUB-110316-17; (edematous) ctr9<zy13/zy13> ZDB-PUB-130118-3; 1 more
- med13b: (edematous) AB + MO2-med13b ZDB-PUB-140820-1
- hpf1: (edematous) AB + MO2-hpf1 ZDB-PUB-180321-3; (edematous) AB + MO1-hpf1 ZDB-PUB-180321-3
- stk25a: (edematous) WT + MO2-stk25a ZDB-PUB-120105-82
- atp5mk: (swollen) nkhspGFF3AEt + MO1-atp5md + MO2-atp5md ZDB-PUB-171214-2; (increased area) nkhspGFF3AEt + MO1-atp5md + MO2-atp5md ZDB-PUB-171214-2
- usp18: (edematous) WT + MO1-usp18 ZDB-PUB-100105-30
- rps29 (ribosomal protein S29): (edematous) rps29<hi2903Tg/hi2903Tg> ZDB-PUB-040708-1
- insrb (insulin receptor b): (edematous) WT + MO1-insrb ZDB-PUB-080825-33
- skp1 (S-phase kinase-associated protein 1): (edematous) skp1<hi3970Tg/hi3970Tg> ZDB-PUB-040708-1
- eif3g: (edematous) eif3g<hi3663Tg/hi3663Tg> ZDB-PUB-040708-1
- abcc6a: (edematous) WT + MO1-abcc6a ZDB-PUB-100719-4; (edematous) WT + MO1-abcc6a ZDB-PUB-150124-4; (edematous) WT + MO2-abcc6a ZDB-PUB-130703-22; 1 more
- dnm2b: (edematous) AB + MO1-dnm2b ZDB-PUB-170214-186
- hars: (edematous) hars<cq34/cq34> ZDB-PUB-180511-5
- ttc27: (edematous) ttc27<hi1257Tg/hi1257Tg> ZDB-PUB-040708-1
- nudcd2: (edematous) TU + MO1-nudcd2 ZDB-PUB-210905-2
- vapb: (edematous) TU + MO1-vapb ZDB-PUB-180609-14
- unm_tr206d: (edematous) unm_tr206d<tr206d/tr206d> ZDB-PUB-970210-25
- shank3b: (edematous) WT + MO1-shank3b ZDB-PUB-090429-8
- dlst: (edematous) dlst<t21498/t21498> ZDB-PUB-150224-21
- slc7a6os: (edematous) AB + MO1-slc7a6os ZDB-PUB-150325-2
- vtg2: (edematous) vtg2<inr103/inr103> ZDB-PUB-231102-9
- mych: (edematous) AB + MO1-mych ZDB-PUB-080501-11
- rpgrb (retinitis pigmentosa GTPase regulator b): (edematous) WT + MO1-rpgrb ZDB-PUB-091023-28
- hps1: (edematous) WT + MO2-hps1 ZDB-PUB-191130-2; (edematous) WT + MO1-hps1 ZDB-PUB-191130-2
- usp5 (ubiquitin specific peptidase 5 (isopeptidase T)): (edematous) AB + MO1-usp5 ZDB-PUB-100105-30
- rbm42: (edematous) rbm42<hi2735aTg/hi2735aTg> ZDB-PUB-040708-1
- mmp13a.1: (edematous) AB + MO2-mmp13a.1 ZDB-PUB-070907-18
- twist3: (edematous) zf13Tg + MO3-twist3 ZDB-PUB-200423-7
- atp13a2: (edematous) atp13a2<sa14250/sa14250> + MO1-atp13a2 ZDB-PUB-201002-106; (edematous) atp13a2<sa18624/sa18624> + MO1-atp13a2 ZDB-PUB-201002-106
- fgf4: (edematous) WT + MO3-fgf4 ZDB-PUB-090616-6
- ddx27: (edematous) ddx27<hi1086aTg/hi1086aTg> ZDB-PUB-040708-1; (edematous) ddx27<zf3030/zf3030> ZDB-PUB-180711-10
- rpl6: (edematous) rpl6<hi3655bTg/hi3655bTg>; jh1Tg; jh2Tg ZDB-PUB-130702-2; (edematous) rpl6<hi3655bTg/hi3655bTg> ZDB-PUB-040708-1
- rangrf: (edematous) rangrf<hzu101/hzu101> (AB) ZDB-PUB-201009-12
- ap1m3: (edematous) AB + MO1-ap1m3 ZDB-PUB-131115-9
- rpn2: (edematous) rpn2<hi3583Tg/hi3583Tg> ZDB-PUB-040708-1
- smyd1b: (edematous) smyd1b<sa15678/sa15678> ZDB-PUB-210508-1; (edematous) smyd1b<tm123a/tm123a> ZDB-PUB-151107-1; (edematous) smyd1b<zf340/zf340> ZDB-PUB-110823-10; 1 more
- smo: (edematous) smo<hi1640Tg/hi1640Tg> ZDB-PUB-080826-21; (edematous) smo<hi229Tg/hi229Tg> ZDB-PUB-040708-1
- scgn: (edematous) WT + MO1-scgn ZDB-PUB-151109-1
- unc45b (unc-45 myosin chaperone B): (edematous) unc45b<sb60/sb60> ZDB-PUB-121130-10; (edematous) AB + MO1-unc45b ZDB-PUB-061229-29
- orc4: (edematous) WT + MO1-orc4 ZDB-PUB-190131-3
- dcdc2b: (edematous) WT + MO1-dcdc2b ZDB-PUB-150106-3
- gtpbp1l: (edematous) sd2Tg; y1Tg + MO1-gtpbp1l ZDB-PUB-221224-8
- slbp (stem-loop histone mRNA binding protein): (edematous) slbp<ty77e/ty77e> ZDB-PUB-190130-16
- actn2b: (edematous) WT + MO5-actn2b ZDB-PUB-120709-2
- cdc37 (cell division cycle 37 homolog (S. cerevisiae)): (edematous) cdc37<hi2062Tg/hi2062Tg> ZDB-PUB-040708-1
- fas: (edematous) AB + MO1-fas ZDB-PUB-140730-3
- foxd3: (edematous) foxd3<m188> (AB) ZDB-PUB-061020-11
- pkp2: (edematous) AB + MO1-pkp2 ZDB-PUB-121121-24
- neo1a: (edematous) WT + MO2-neo1a ZDB-PUB-040415-3
- poc5: (edematous) TL + MO3-poc5 ZDB-PUB-171223-8
- rpl23a: (edematous) rpl23a<hi2582Tg/hi2582Tg>; jh1Tg; jh2Tg ZDB-PUB-130702-2
- tafazzin: (edematous) WT + MO1-tafazzin ZDB-PUB-060703-2; (edematous) WT + MO4-tafazzin ZDB-PUB-190517-2
- mgaa (MAX dimerization protein MGA a): (edematous) WT + MO1-mgaa ZDB-PUB-100105-40; (edematous) WT + MO3-mgaa ZDB-PUB-100105-40; (edematous) twu34Tg + MO1-mgaa ZDB-PUB-100105-40; 1 more
- col11a1b: (edematous) AB + MO1-col11a1b ZDB-PUB-200904-1
- npnta (nephronectin a): (edematous) WT + MO2-npnta ZDB-PUB-211101-3; (edematous) WT + MO1-npnta ZDB-PUB-111011-3; (edematous) WT + MO2-npnta ZDB-PUB-170510-23; 2 more
- cars1: (edematous) cars1<sa964/sa964> (TL) ZDB-PUB-120207-1
- vangl2: (edematous) AB + MO3-vangl2 ZDB-PUB-121210-8
- cdc42: (edematous) WT + MO1-cdc42 ZDB-PUB-130709-72
- mcm3ap: (edematous) mcm3ap<hi471Tg/hi471Tg> ZDB-PUB-040708-1
- ptgs2a (prostaglandin-endoperoxide synthase 2a): (edematous) TU + MO1-ptgs2a ZDB-PUB-190406-9
- hdac1: (edematous) hdac1<hi1618Tg/hi1618Tg> ZDB-PUB-040708-1; (edematous) hdac1<hi1618Tg/hi1618Tg> ZDB-PUB-040920-6; (edematous) hdac1<hi1618Tg/hi1618Tg> (AB/TU) ZDB-PUB-091215-49; 2 more
- nop10 (NOP10 ribonucleoprotein homolog (yeast)): (edematous) nop10<hi2578Tg/hi2578Tg> ZDB-PUB-110920-38; (edematous) nop10<hi2578Tg/hi2578Tg> ZDB-PUB-040708-1
- cfap53: (edematous) cfap53<zf677/zf677> ZDB-PUB-151106-10; (edematous) cfap53<zf676/zf676> ZDB-PUB-151106-10
- suds3: (edematous) suds3<hi2639bTg/hi2639bTg> ZDB-PUB-040708-1
- rpl13: (edematous) rpl13<hi1016Tg/hi1016Tg> ZDB-PUB-040708-1
- irx4a: (edematous) WT + MO5-irx4a ZDB-PUB-090106-31
- fgf16: (edematous) TL + MO4-fgf16 + MO4-tp53 ZDB-PUB-141022-4; (edematous) TL + MO3-fgf16 + MO4-tp53 ZDB-PUB-141022-4; (edematous) TL + MO4-fgf16 ZDB-PUB-141022-4; 1 more
- ptena (phosphatase and tensin homolog A): (edematous) WT + MO1-ptena ZDB-PUB-050930-12
- svila: (edematous) WT + MO1-svila ZDB-PUB-150131-6
- myh9a: (edematous) WT + MO1-myh9a ZDB-PUB-110823-5
- gja1b: (edematous) AB/TU + MO6-gja1b ZDB-PUB-210209-2; (edematous) gja1b<lh10/lh10> ZDB-PUB-210812-7
- eif3d: (edematous) eif3d<hi2230Tg/hi2230Tg> ZDB-PUB-040708-1
- capn12: (edematous) WT + MO1-capn12 ZDB-PUB-161025-17
- katnip: (edematous) WT + MO2-katnip ZDB-PUB-160602-19; (edematous) WT + MO1-katnip ZDB-PUB-160602-19
- shroom4: (edematous) AB/TL + MO1-shroom4 ZDB-PUB-221116-7
- lrp2a: (edematous) AB + CRISPR2-lrp2a ZDB-PUB-201003-9; (edematous) AB + MO1-lrp2a ZDB-PUB-201003-9
- api5: (edematous) WIK + CRISPR1-api5 + CRISPR2-api5 + CRISPR3-api5 ZDB-PUB-220514-8; (edematous) WIK + CRISPR3-api5 ZDB-PUB-220514-8
- usp44: (edematous) AB + MO1-usp44 ZDB-PUB-100105-30
- syne1b (spectrin repeat containing, nuclear envelope 1b): (edematous) twu26Tg + MO2-syne1b ZDB-PUB-170615-9; (edematous) WT + MO2-syne1b ZDB-PUB-170615-9; (edematous) twu26Tg + MO1-syne1b ZDB-PUB-170615-9; 1 more
- ptpn12: (edematous) WT + MO1-ptpn12 ZDB-PUB-150808-6
- unm_tm42d: (edematous) unm_tm42d<tm42d/tm42d> ZDB-PUB-970210-29
- cfdp1: (edematous) WT + MO3-cfdp1 ZDB-PUB-230812-44; (edematous) WT + MO2-cfdp1 ZDB-PUB-230812-44
- ilk: (edematous) ilk<hu801/hu801> ZDB-PUB-070806-6; (edematous) WT + MO2-ilk ZDB-PUB-060825-15; (edematous) WT + MO1-ilk ZDB-PUB-060825-15; 5 more
- ackr3b: (increased size) WT + MO1-ackr3b + MO2-ackr3b ZDB-PUB-071001-17
- gle1: (edematous) gle1<hi4161aTg/hi4161aTg> ZDB-PUB-040708-1
- aqp8a.2: (edematous) aqp8a.2<zf3698/zf3698> (AB) ZDB-PUB-220727-7; (edematous) aqp8a.2<zf3699/zf3699> (AB) ZDB-PUB-220727-7; (edematous) aqp8a.2<zf3700/zf3700> (AB) ZDB-PUB-220727-7
- shroom3: (edematous) WT + MO2-shroom3 + MO4-tp53 ZDB-PUB-141003-5
- tax1bp3 (Tax1 (human T-cell leukemia virus type I) binding protein 3): (increased size) WT + MO1-tax1bp3 ZDB-PUB-070409-6
- fbxo32: (edematous) WT + MO4-fbxo32 ZDB-PUB-160204-3; (edematous) WT + MO3-fbxo32 ZDB-PUB-160204-3
- cep290: (edematous) WT + MO1-cep290 ZDB-PUB-110629-12; (edematous) WT + MO1-cep290 ZDB-PUB-150825-47; (edematous) cep290<sa1383/sa1383> ZDB-PUB-220614-4
- mvda: (edematous) WT + MO1-mvda ZDB-PUB-210601-2
- tgfb3: (increased size) SING + MO1-tgfb3 + MO2-tgfb3 ZDB-PUB-100427-5; (increased size) SING + MO2-tgfb3 ZDB-PUB-100427-5; (increased size) SING + MO3-tgfb3 ZDB-PUB-100427-5; 1 more
- tbx16: (edematous) tbx16<hi2109Tg/hi2109Tg> ZDB-PUB-040708-1; (edematous) tbx16<b104/b104> (AB) ZDB-PUB-181004-3
- fxn: (accumulation blood) WT + MO1-fxn ZDB-PUB-250109-59; (edematous) WT + MO1-fxn ZDB-PUB-250109-59
- nr2f2: (edematous) WT + MO1-nr2f2 ZDB-PUB-110613-5
- plcg1: (edematous) plcg1<hi2335Tg/hi2335Tg> ZDB-PUB-040708-1; (edematous) WT + MO2-plcg1 ZDB-PUB-050711-7; (edematous) plcg1<m582/m582> (AB) ZDB-PUB-050711-7; 3 more
- neb: (edematous) neb<hu2849/hu2849> (AB) ZDB-PUB-120105-28
- csf1ra: (macrophage decreased amount) csf1ra<j4blue/j4blue>; w200Tg ZDB-PUB-150711-2
- adcy6b: (edematous) AB + CRISPR2-adcy6b + CRISPR3-adcy6b + CRISPR4-adcy6b + CRISPR5-adcy6b ZDB-PUB-241001-7
- sema3fb (sema domain, immunoglobulin domain (Ig), short basic domain, secreted, (semaphorin) 3Fb): (edematous) sema3fb<ca305/ca305> ZDB-PUB-220824-7; (edematous) sema3fb<ca306/ca306> ZDB-PUB-220824-7; (increased area) sema3fb<ca305/ca305> ZDB-PUB-220824-7
- slc2a1b: (edematous) zf565Tg + MO2-slc2a1b ZDB-PUB-141112-7
- upk3b: (edematous) WT + MO1-upk3b ZDB-PUB-120807-17; (edematous) y1Tg + MO1-upk3b ZDB-PUB-120807-17
- cln3: (edematous) TL + MO2-cln3 ZDB-PUB-160622-4; (increased size) TL + MO1-cln3 ZDB-PUB-160622-4
- cmlc1: (edematous) WT + MO1-cmlc1 ZDB-PUB-080326-24; (edematous) WT + MO2-cmlc1 ZDB-PUB-090204-16; (edematous) cmlc1<m647/m647> ZDB-PUB-090204-16; 1 more
- eif3hb (eukaryotic translation initiation factor 3, subunit H, b): (edematous) AB/TU + MO2-eif3hb ZDB-PUB-100601-7; (edematous) AB/TU + MO3-eif3hb ZDB-PUB-100601-7
- unm_tft18: (edematous) unm_tft18<tft18/tft18> (AB) ZDB-PUB-110119-23
- dzank1: (edematous) TL + MO2-dzank1 ZDB-PUB-151021-4; (edematous) TL + MO1-dzank1 ZDB-PUB-151021-4
- cdc25b: (edematous) cdc25b<cz319/cz319> ZDB-PUB-120928-30; (edematous) WT + MO2-cdc25b ZDB-PUB-120928-30; (edematous) WT + MO1-cdc25b ZDB-PUB-120928-30
- med14: (edematous) med14<hi2143Tg/hi2143Tg> ZDB-PUB-040708-1
- unm_au20: (edematous) unm_au20<au20/au20> ZDB-PUB-121130-16
- pknox1.1: (edematous) WT + MO1-pknox1.1 ZDB-PUB-040109-2
- fkrp (fukutin related protein): (edematous) fkrp<uab205/uab205> (AB) ZDB-PUB-180921-12; (increased size) AB + MO3-fkrp ZDB-PUB-091215-30; (increased size) AB + MO2-fkrp ZDB-PUB-091215-30; 2 more
- dpep2: (edematous) WT + MO1-dpep2 ZDB-PUB-151109-1
- nr2f1b: (edematous) TL + MO4-nr2f1b ZDB-PUB-151119-11
- rac2 (Rac family small GTPase 2): (neutrophil increased amount) rac2<uwm32/uwm32>; uwm7Tg ZDB-PUB-161113-3
- cep20: (edematous) AB + MO1-cep20 ZDB-PUB-181127-82; (edematous) AB + MO2-cep20 ZDB-PUB-181127-82; (edematous) cep20<zf3083/zf3083> ZDB-PUB-181127-82
- cfl1: (edematous) AB + MO2-cfl1 ZDB-PUB-151226-2
- unm_au9: (edematous) unm_au9<au9/au9> ZDB-PUB-121130-16
- tbx20: (edematous) AB + MO1-tbx20 ZDB-PUB-021105-11; (edematous) TL + MO4-tbx20 ZDB-PUB-161203-6; (edematous) tbx20<la1110/la1110> ZDB-PUB-161215-24; 2 more
- abcc9: (edematous) abcc9<hu11838/hu11838> ZDB-PUB-181026-16; (edematous) abcc9<hu11838/+> ZDB-PUB-181026-16
- esr2a: (edematous) WT + MO2-esr2a + MO4-tp53 ZDB-PUB-110110-11; (edematous) WT + MO2-esr2a ZDB-PUB-110110-11
- selenoh: (edematous) selenoh<hi2737Tg/hi2737Tg> ZDB-PUB-040708-1
- smyd2a: (edematous) WT + MO1-smyd2a ZDB-PUB-120727-22; (edematous) WT + MO2-smyd2a ZDB-PUB-120727-22; (edematous) WT + MO2-smyd2a ZDB-PUB-121016-26; 1 more
- acvrl1: (edematous) acvrl1<y6/y6> (AB) ZDB-PUB-020820-13; (edematous) WT + MO3-acvrl1 ZDB-PUB-140724-6
- lepr: (edematous) WT + MO1-lepr ZDB-PUB-120802-10
- rpl3: (edematous) rpl3<hi2437Tg/hi2437Tg> ZDB-PUB-040708-1
- ptpra: (edematous) ptpra<hu3334/hu3334> ZDB-PUB-100302-20; (edematous) WT + MO1-ptpra ZDB-PUB-100302-20
- mir145: (edematous) WT + MO1-mir145 ZDB-PUB-091023-21
- cpt1aa (carnitine palmitoyltransferase 1Aa (liver)): (edematous) AB + MO1-cpt1aa ZDB-PUB-230505-43
- rps3a: (edematous) rps3a<hi1290Tg/hi1290Tg> ZDB-PUB-040708-1
- cyp1b1 (cytochrome P450 family 1 subfamily B member 1): (edematous) AB + CRISPR1-cyp1b1 + CRISPR2-cyp1b1 ZDB-PUB-210703-31
- rnf31: (edematous) AB + MO1-rnf31 ZDB-PUB-211224-1; (edematous) AB + MO2-rnf31 ZDB-PUB-211224-1
- smarce1: (edematous) WT + MO1-smarce1 ZDB-PUB-230310-42
- birc2: (edematous) birc2<hi2026aTg/hi2026aTg> ZDB-PUB-040708-1; (edematous) birc2<s805/s805> ZDB-PUB-071016-8
- fn1a: (edematous) fn1a<tl43c/tl43c> (AB/TU) ZDB-PUB-220623-10
- pi4kb (phosphatidylinositol 4-kinase, catalytic, beta): (edematous) pi4kb<zf3540/zf3540> ZDB-PUB-201229-18; (edematous) pi4kb<zf3541/zf3541> ZDB-PUB-201229-18
- hspg2: (edematous) zn1Tg + MO1-hspg2 ZDB-PUB-080429-1; (edematous) WT + MO1-hspg2 ZDB-PUB-080429-1
- tmem87b: (edematous) twu34Tg + MO1-tmem87b ZDB-PUB-140513-222
- chaf1b: (edematous) chaf1b<t24412/t24412> (TU) ZDB-PUB-071227-18; (edematous) chaf1b<nt2/nt2> ZDB-PUB-140513-284
- kmo: (edematous) AB + MO2-kmo ZDB-PUB-160330-9; (edematous) AB + MO1-kmo ZDB-PUB-160330-9
- slc25a1a: (edematous) WT + MO1-slc25a1a ZDB-PUB-121105-10
- atp6v1h: (edematous) atp6v1h<hi923Tg/hi923Tg> ZDB-PUB-040708-1; (edematous) atp6v1h<hi923Tg/hi923Tg> ZDB-PUB-080826-21
- srgap2: (edematous) AB + MO1-srgap2 + MO4-tp53 ZDB-PUB-171216-3
- nfatc1: (edematous) nfatc1<bns276/bns276> (AB) ZDB-PUB-200221-32
- gnl2: (edematous) gnl2<bw41c/bw41c> ZDB-PUB-131218-11
- dsc2l (desmocollin 2 like): (edematous) WT + MO2-dsc2l ZDB-PUB-061229-25
- yap1: (edematous) yap1<mw48/mw48> ZDB-PUB-181024-2; (edematous) WT + MO2-yap1 ZDB-PUB-150711-6; (edematous) AB + MO2-yap1 ZDB-PUB-090429-7
- cdk1: (edematous) cdk1<tju1/tju1> (TU) ZDB-PUB-190110-6
- pard3ab: (edematous) AB + MO1-pard3ab ZDB-PUB-040325-1; (edematous) s843Tg; sd2Tg + MO1-pard3ab ZDB-PUB-170810-5
- pard6a: (edematous) AB/TL + MO2-pard6a ZDB-PUB-211005-1
- etf1b: (edematous) etf1b<la029646Tg/la029646Tg> ZDB-PUB-180607-7
- lrrc10: (edematous) AB + MO1-lrrc10 ZDB-PUB-070711-20
- cct5: (edematous) cct5<hi2972bTg/hi2972bTg> ZDB-PUB-040708-1
- gli2a: (edematous) gli2a<ty119/ty119> ZDB-PUB-970210-13
- ddx51: (edematous) ddx51<hi2289Tg/hi2289Tg> ZDB-PUB-040708-1
- inpp5b: (edematous) WT + MO2-inpp5b + MO4-tp53 ZDB-PUB-130710-85; (edematous) WT + MO2-inpp5b ZDB-PUB-130710-85
- cpsf3: (edematous) cpsf3<hi2666Tg/hi2666Tg> ZDB-PUB-040708-1
- dldh: (edematous) WT + MO1-dldh ZDB-PUB-150224-21
- lyset: (edematous) WT + CRISPR1-tmem251 + CRISPR2-tmem251 + CRISPR3-tmem251 + CRISPR4-tmem251 ZDB-PUB-220914-16
- cryabb: (edematous) WT + MO1-cryabb ZDB-PUB-150414-8
- hnf1ba: (edematous) hnf1ba<hi548Tg/hi548Tg> ZDB-PUB-011214-8; (edematous) hnf1ba<s917/s917> ZDB-PUB-080519-1; (edematous) hnf1ba<hi548Tg/hi548Tg> ZDB-PUB-040708-1
- gpr161b: (edematous) twu34Tg + MO2-gpr161b ZDB-PUB-080902-26
- supt6h: (edematous) WT + MO2-supt6h ZDB-PUB-080218-16; (edematous) supt6h<hi1621Tg/hi1621Tg> ZDB-PUB-040708-1
- rhoab: (edematous) WT + MO1-rhoab ZDB-PUB-050718-9
- rps9: (edematous) rps9<la491/la491> (AB) ZDB-PUB-191022-3; (edematous) rps9<la490/la490> (AB) ZDB-PUB-191022-3
- uchl5: (edematous) AB + MO1-uchl5 ZDB-PUB-100105-30
- dmrt2b: (edematous) dmrt2b<ioz21/ioz21> (TU) ZDB-PUB-181021-1
- kctd10: (edematous) kctd10<zf558/+>; kctd10<zf559/+> ZDB-PUB-140318-20; (edematous) WT + MO2-kctd10 ZDB-PUB-140513-196; (edematous) kctd10<zf558/zf558> ZDB-PUB-140318-20; 3 more
- aplnrb: (edematous) aplnrb<mu270/mu270> ZDB-PUB-160602-7; (edematous) aplnrb<s608/s608>; s843Tg ZDB-PUB-070310-9
- rpl18: (edematous) rpl18<zf3219/zf3219> (TU) ZDB-PUB-200222-2; (increased size) rpl18<zf3219/zf3219> (TU) ZDB-PUB-200222-2
- slc2a10: (edematous) AB + MO2-slc2a10 ZDB-PUB-111129-35
- clmpa: (edematous) AB + MO3-clmpa ZDB-PUB-250109-172
- ltbp1: (edematous) TU + MO1-ltbp1 ZDB-PUB-220324-9
- tm4sf5: (edematous) WT + MO1-tm4sf5 ZDB-PUB-140605-1; (edematous) WT + MO2-tm4sf5 ZDB-PUB-140605-1
- trdmt1: (edematous) WT + MO1-trdmt1 ZDB-PUB-070302-1
- mybpc3 (myosin binding protein C3): (edematous) WT + MO1-mybpc3 ZDB-PUB-130927-35
- itgb1b: (edematous) WT + MO2-itgb1b ZDB-PUB-100929-2; (edematous) itgb1b<pc35/pc35> (TU) ZDB-PUB-181220-11; (increased amount) itgb1b<pc35/pc35> (TU) ZDB-PUB-181220-11; 1 more
- sdad1 (SDA1 domain containing 1): (edematous) sdad1<hi297Tg/hi297Tg> ZDB-PUB-040708-1
- hey2: (edematous) hey2<hsc25/hsc25> ZDB-PUB-181026-14
- mixl1: (edematous) mixl1<s9/s9> ZDB-PUB-000616-3
- stxbp3: (edematous) stxbp3<hi2285Tg/hi2285Tg> ZDB-PUB-040708-1
- cab: (edematous) cab<tl236/tl236> ZDB-PUB-970210-27
- magi2a: (edematous) WT + MO1-magi2a ZDB-PUB-150104-1
- septin6 (septin 6): (edematous) WT + MO2-septin6 ZDB-PUB-140402-8; (edematous) WT + MO1-septin6 ZDB-PUB-140402-8
- slc8a1a (solute carrier family 8 member 1a): (edematous) slc8a1a<m139/m139> (AB) ZDB-PUB-051207-8; (edematous) WT + MO1-slc8a1a ZDB-PUB-051207-8
- gnl3l: (edematous) gnl3l<hi1437Tg/hi1437Tg> ZDB-PUB-131218-11
- arap3: (edematous) WT + MO1-arap3 ZDB-PUB-090429-8
- usp21: (edematous) WT + MO1-usp21 ZDB-PUB-100105-30
- mir194a: (edematous) AB + MO1-mir194a ZDB-PUB-180324-11
- kdm6al: (edematous) AB/TL + MO2-kdm6al + MO3-kdm6al ZDB-PUB-150515-6
- rnf113a: (edematous) rnf113a<hi3013Tg/hi3013Tg> ZDB-PUB-040708-1
- kcnk1a: (edematous) twu34Tg + MO1-kcnk1a ZDB-PUB-160423-2
- snord26: (edematous) WT + MO1-snord26 ZDB-PUB-110920-7
